# TROPICAL CALCIFIC PANCREATITIS

Organism: Homo sapiens
Source: Enrichr library DisGeNET
Set type: genes associated with a disease
Resource: https://www.disgenet.org

Genes (9):
- CTRC (chymotrypsin C)
- PRSS1 (serine protease 1)
- IFNL3 (interferon lambda 3)
- CFTR (CF transmembrane conductance regulator)
- CTSB (cathepsin B)
- CPA1 (carboxypeptidase A1)
- SPINK1 (serine peptidase inhibitor Kazal type 1)
- PAEP (progestagen associated endometrial protein)
- CALCA (calcitonin related polypeptide alpha)
